Organism: Danio rerio
Source: Gene Ontology annotations
Aspect: molecular function
Evidence codes: IBA biological aspect of ancestor; IEA electronic annotation; ISS sequence or structural similarity

Genes annotated directly (6):
- clptm1l (CLPTM1 like): enables, ISS
- serinc5 (serine incorporator 5): enables, ISS
- si:ch73-170d6.4 (si:ch73-170d6.4): enables, IEA
- si:dkey-62k3.6 (si:dkey-62k3.6): enables, IEA
- tmem41b (transmembrane protein 41B): enables, ISS (has input 1,2-diacyl-sn-glycero-3-phosphocholine; has input 1,2-diacyl-sn-glycero-3-phosphoethanolamine zwitterion; positively regulates autophagosome assembly; part of phospholipid translocation); ISS (has input 1,2-diacyl-sn-glycero-3-phosphocholine; part of phospholipid translocation; occurs in endoplasmic reticulum membrane; occurs in endomembrane system); ISS (part of phospholipid translocation; has input 1,2-diacyl-sn-glycero-3-phosphocholine; has input 3-sn-phosphatidyl-L-serine(1-); has input 1,2-diacyl-sn-glycero-3-phosphoethanolamine zwitterion; has input cholesterol)
- vmp1 (vacuole membrane protein 1): enables, ISS (has input 1,2-diacyl-sn-glycero-3-phosphocholine; has input 1,2-diacyl-sn-glycero-3-phosphoethanolamine zwitterion; part of phospholipid translocation; positively regulates autophagosome assembly); IBA

Genes annotated directly: enables, IEA; IBA (5):
si:ch211-71m22.3, plscr3a, si:ch211-71m22.1, si:ch73-206p6.1, si:ch211-71m22.5

Genes annotated directly: enables, IBA (5):
ano6 ano9b atg9b ano11 ano7

GO term: phospholipid scramblase activity
Catalysis of the movement of phospholipids from one membrane bilayer leaflet to the other, by an ATP-independent mechanism.
Identifier: GO:0017128
Parent terms: is a intramembrane lipid carrier activity
